Organism: Homo sapiens
Source: Enrichr library ProteomicsDB 2020
Set type: proteins with high abundance in a cell line or tissue by mass spectrometry
Resource: https://www.proteomicsdb.org/

Genes (313):
ACSL3, ACSL4, ACTN1, ADAT1, ADI1, AHDC1, AHNAK, ALKBH7, ANKFY1, ANXA2, ANXA5, AP5S1, APBB2, APRT, ARAP2, ARF4, ARHGAP39, ARL6IP1, ARPC4, ATP10D, ATP12A, AXL, BARD1, BCAM, BCL2L12,
BCOR, BSG, BTF3, C14orf119, C8orf82, C9orf40, C9orf43, CACYBP, CAND2, CANX, CAPN2, CAPZA1, CASZ1, CBFA2T2, CCDC102A, CD81, CDC34, CDC42, CDH2, CDK4, CDV3, CFL2, CHCHD5, CHMP4A, CHORDC1,
CHP1, CLGN, CLIC1, CLIC4, CNN3, COMMD5, COMMD9, CORO1C, COX11, CPAP, CPNE2, CRK, CROCC, CRYAB, CSPG4, CSPP1, CTNNAL1, CTSZ, CUL5, CYB5B, CYRIB, DAPK1, DCK, DCTD, DDAH2,
DEGS1, DEPDC7, DESI2, DFFA, DHX40, DNAJB4, DNLZ, DST, DTYMK, DUSP3, ECI1, EEF1D, EEF1G, EFNB1, EIF1B, ELOB, EMP3, EPB41L3, EPC1, ESD, EVI5, EZR, F3, FAAP100, FABP5,
FBXL18, FBXO11, FCER1G, FERMT2, FHL2, FLNB, FLNC, FYCO1, GAPDH, GFRA1, GINS1, GINS2, GLO1, GLRX2, GMFB, GNB1, GOLGA7, GPX8, GRPEL2, GTF2IRD1, GUK1, HSP90AA1, HSP90AA5P, HSPA13, IL18,
IPO5, ITGB8, ITPA, KCTD14, KDELR1, KDELR2, KDM6A, KHSRP, KPNA4, LARP6, LATS1, LCP2, LGALS1, LIN7C, LMTK2, LRRC8E, LSM1, LYRM2, LYST, MAN2C1, MANSC1, MANSC4, MAPRE1, MBNL2, MCAM,
MEMO1, METTL1, MOCS2, MRC2, MRPL44, MSLN, MTMR10, MYO1C, MYO5C, NAA50, NAE1, NAIP, NDEL1, NDUFA11, NDUFB9, NEB, NME2, NNMT, NOSIP, NRAS, NTMT1, NUBP2, NUDCD1, NUDCD2, NUDT21,
NUTF2, ORMDL2, OSBPL11, OTUB1, PCNA, PDCD5, PDE12, PDGFRB, PDLIM3, PFDN5, PGAM1, PHF12, PHF21A, PHF8, PHLDA2, PICALM, PIK3C2G, PIN1, PLCB4, PLP2, PLXNA2, PNPLA8, POLI, POLR3H, POP5,
PPIF, PPME1, PPP1CA, PRDX3, PRKAG2, PRMT5, PSME3, PTGES3, PTMS, PTS, PXMP4, PYGL, RAB10, RAB11B, RAB14, RAB23, RAB2A, RAB39A, RAB3B, RAB4A, RAB7A, RABIF, RAI14, RAN, RBP7,
REST, RGL2, RHEB, RNF7, ROMO1, RPA3, RPP14, RPP30, RTN3, SAC3D1, SAR1A, SAR1B, SARS1, SCCPDH, SEC22B, SEC23A, SENP6, SEPTIN11, SIK2, SKP2, SLC25A3, SLFN13, SMURF2, SNX14, SNX16,
SNX24, SNX3, SPA17, SPRYD7, SREBF2, SRI, SSR4, STARD13, STIP1, STXBP6, SUMO1, SYNGR1, SYNJ2BP, TAB3, TARS1, TBC1D22B, TBCA, TBX3, TCHH, THAP2, THUMPD2, TIMM17A, TK1, TMEM123, TMEM14C,
TMEM65, TMPO, TMX1, TNRC6C, TPCN1, TPT1, TRERF1, TRIO, TRMT112, TRMT2B, TSN, TTC17, TTC21B, TTC31, TTC9C, TTN, TUBB2A, TUSC2, UAP1, UBE2A, UBE2B, UBE2C, UBE2H, UBE2K, UBE2V1,
UNG, USP40, VAT1, VDAC2, VPS13D, VPS25, VPS35, WRAP73, XRCC5, YWHAE, ZBTB2, ZFAND3, ZNHIT3

Set: Ovary OVCAR-8/ADR BTO:0004189 P003383
